Organism: Rattus norvegicus
Source: Rat Genome Database disease ontology annotations
Evidence codes: ISO sequence orthology

Genes annotated directly (6):
- Ifna1 (interferon, alpha 1): ISO PMID:28435890
- Plaur (plasminogen activator, urokinase receptor): ISO PMID:20142364
- Tlr5 (toll-like receptor 5): ISO from CTD; ISO PMID:17676990 | susceptibility, ISO from OMIM
- Trem1 (triggering receptor expressed on myeloid cells 1): ISO PMID:18008257 | severity, ISO PMID:18008257 | treatment, ISO PMID:18008257
- Serpinf1 (serpin family F member 1): ISO PMID:23992406; ISO PMID:25370187 | severity, ISO PMID:23992406
- Irak3 (interleukin-1 receptor-associated kinase 3): ISO PMID:19114913

Disease: melioidosis
A primary bacterial infectious disease that results in infection, has material basis in Burkholderia pseudomallei, which is transmitted by contact with the contaminated water or soil. The infection has symptom fever, has symptom respiratory distress, has symptom chest pain, and has symptom stomach pain.
Identifier: DOID:5052
Synonyms: acute and fulminating melioidosis; melioidoses; Nightcliff gardener's disease; pseudoglanders; subacute and chronic melioidosis; Whitmore's disease
Parent terms: is a primary bacterial infectious disease; is a Burkholderia Infections
